protein methyltransferase activity
Candida albicans SC5314, Gene Ontology annotations

Catalysis of the transfer of a methyl group (CH3-) to a protein.

Identifier: GO:0008276
Synonyms: protein methylase activity
Parent terms: is a methyltransferase activity; is a catalytic activity, acting on a protein
Child terms with annotated genes: methylated-DNA-[protein]-cysteine S-methyltransferase activity (1); protein-arginine N-methyltransferase activity (5); protein-lysine N-methyltransferase activity (14); protein-glutamine N-methyltransferase activity (2); histone methyltransferase activity (10); protein carboxyl O-methyltransferase activity (3); N-terminal protein N-methyltransferase activity (1)
Aspect: molecular function
Evidence codes: IBA biological aspect of ancestor; IEA electronic annotation

Genes annotated directly (1):
- CAALFM_CR04150WA (S-adenosylmethionine-dependent methyltransferase): enables, IEA

Genes annotated directly: enables, IBA (4):
- CAALFM_C202360CA (S-adenosylmethionine-dependent methyltransferase)
- CAALFM_C202960CA (S-adenosylmethionine-dependent methyltransferase)
- CAALFM_C303310CA (S-adenosylmethionine-dependent methyltransferase)
- CAALFM_CR03760WA (S-adenosylmethionine-dependent methyltransferase)

Further genes annotated to more specific terms (25):
- CAALFM_C109570WA (uncharacterized protein)
- CAALFM_C114160WA (protein-lysine N-methyltransferase)
- CAALFM_C200620CA (protein-lysine N-methyltransferase)
- CAALFM_C203130WA (protein-arginine N-methyltransferase)
- CAALFM_C205520WA (uncharacterized protein)
- CAALFM_C404500CA (protein-lysine N-methyltransferase)
- CAALFM_C505150CA (protein-lysine N-methyltransferase)
- CAALFM_C601120CA (protein-S-isoprenylcysteine carboxyl O-methyltransferase)
- CAALFM_C601130WA (uncharacterized protein)
- CAALFM_C700490CA (N-terminal protein methyltransferase)
- CAALFM_CR06100CA (uncharacterized protein)
- CAALFM_CR07200WA (uncharacterized protein)
- CAALFM_CR08170CA (leucine carboxy methyltransferase)
- CAALFM_CR09310WA (protein-lysine N-methyltransferase)
- CAALFM_CR10000CA (uncharacterized protein)
- CTM1 (cytochrome c lysine N-methyltransferase)
- DOT1 (histone methyltransferase)
- HMT1 (protein-arginine omega-N methyltransferase)
- NOP1 (rRNA methyltransferase)
- RMS1 (ribosomal lysine N-methyltransferase)
- RMT2 (protein-arginine N5-methyltransferase)
- SET1 (histone methyltransferase)
- SET2 (histone methyltransferase)
- SET5
- SET6 (Set6p)
